# lysosome-related organelle localization variant WBPhenotype:0002099

Organism: Caenorhabditis elegans
Source: WormEnrichr library Phenotypes WormBase 2018
Set type: genes associated with a phenotype

Genes (13):
pgm-2 aps-3 noah-2 syx-18 cdgs-1 apb-3 pgp-1 gob-1 let-805 apd-3 pgp-2 apm-3 vha-1
